Organism: Caenorhabditis elegans
Source: Gene Ontology annotations
Aspect: molecular function
Evidence codes: IBA biological aspect of ancestor

Genes annotated directly (1):
- strm-1: enables, IBA

GO term: sterol 24-C-methyltransferase activity
Catalysis of the reaction: S-adenosyl-L-methionine + zymosterol = fecosterol + H+ + S-adenosyl-L-homocysteine.
Identifier: GO:0003838
Synonyms: delta(24)-sterol C-methyltransferase activity; sterol 24C methyltransferase activity
Parent terms: is a C-methyltransferase activity; is a S-adenosylmethionine-dependent methyltransferase activity
